GO term: postsynapse to nucleus signaling pathway
Species: Mus musculus
Database: Gene Ontology annotations
Description: The series of molecular signals that conveys information from the postsynapse to the nucleus via cytoskeletal transport of a protein from a postsynapse to the component to the nucleus where it affects biochemical processes that occur in the nucleus (e.g DNA transcription, mRNA splicing, or DNA/histone modifications).
Identifier: GO:0099527
Synonyms: postsynaptic signaling to nucleus
Parent terms: is a postsynaptic signal transduction
Aspect: biological process
Evidence codes: IBA biological aspect of ancestor; IDA direct assay; IEA electronic annotation; IEP expression pattern; IMP mutant phenotype; ISO sequence orthology

Genes annotated directly (7):
- Camk4 (calcium/calmodulin-dependent protein kinase IV): involved in, IDA (occurs in glutamatergic synapse; occurs in hippocampal formation) PMID:10964952; IDA (occurs in GABA-ergic synapse; occurs in cerebellum) PMID:10964952; IEP (occurs in glutamatergic synapse; occurs in hippocampal formation) PMID:10964952; IEP (occurs in GABA-ergic synapse; occurs in cerebellum) PMID:10964952; 2 more
- Htt (huntingtin): involved in, IDA (occurs in glutamatergic synapse; occurs in hippocampal formation) PMID:20739295; IEP (occurs in glutamatergic synapse; occurs in hippocampal formation) PMID:20739295; IMP (occurs in glutamatergic synapse; occurs in hippocampal formation) PMID:20739295
- Kpna1 (karyopherin subunit alpha 1): involved in, IDA (occurs in glutamatergic synapse; occurs in hippocampal formation) PMID:15603742; IBA
- Kpna2 (karyopherin subunit alpha 2): involved in, IDA (occurs in glutamatergic synapse; occurs in hippocampal formation) PMID:15603742; IMP (occurs in glutamatergic synapse; occurs in hippocampal formation) PMID:15603742; ISO
- Nrg1 (neuregulin 1): involved in, IDA (occurs in glutamatergic synapse; occurs in cochlea) PMID:15494726; IMP (occurs in glutamatergic synapse; occurs in cochlea) PMID:15494726
- Prr7 (proline rich 7 (synaptic)): involved in, IBA; ISO
- Rela (Rela proto-oncogene, NFKB subunit): involved in, IEA; ISO

Genes annotated directly: involved in, ISO (7):
- Abi1 (abl interactor 1)
- Nsmf (NMDA receptor synaptonuclear signaling and neuronal migration factor)
- Stat3 (signal transducer and activator of transcription 3)
- Rnf10 (ring finger protein 10)
- Anks1b (ankyrin repeat and sterile alpha motif domain containing 1B)
- Cabp1 (calcium binding protein 1)
- Crtc1 (CREB regulated transcription coactivator 1)
